long-chain fatty acid transmembrane transporter activity
Aspergillus nidulans FGSC A4, Gene Ontology annotations

Enables the transfer of a long-chain fatty acid from one side of a membrane to the other. A long-chain fatty acid has an aliphatic tail containing 13 to 22 carbons.

Identifier: GO:0005324
Parent terms: is a fatty acid transmembrane transporter activity
Aspect: molecular function
Evidence codes: IBA biological aspect of ancestor; IEA electronic annotation

Genes annotated directly (5):
- ANIA_01014 (ATP-binding cassette long-chain fatty acid transporter PXA2): enables, IBA
- ANIA_05192 (long-chain fatty acid transporter fatA): enables, IBA; IEA
- ANIA_05877 (long-chain fatty acid transporter fatB): enables, IBA
- ANIA_06649 (long-chain fatty acid transporter fatC): enables, IBA
- pxa1 (putative peroxisomal ABC transporter (PXA1)): enables, IBA; IEA
